Set: Keutel syndrome ORPHA:85202
Species: Homo sapiens
Database: Enrichr library Orphanet Augmented 2021
Set type: genes associated with a disease
Resource: http://www.orphadata.org/

Genes (101):
- A2M (alpha-2-macroglobulin)
- ABCA8 (ATP binding cassette subfamily A member 8)
- ABI3BP (ABI family member 3 binding protein)
- ACTA2 (actin alpha 2, smooth muscle)
- ACVRL1 (activin A receptor like type 1)
- ADGRF5 (adhesion G protein-coupled receptor F5)
- ADGRL4 (adhesion G protein-coupled receptor L4)
- ADH1B (alcohol dehydrogenase 1B (class I), beta polypeptide)
- ANGPTL1 (angiopoietin like 1)
- APOD (apolipoprotein D)
- AQP1 (aquaporin 1 (Colton blood group))
- ARHGEF15 (Rho guanine nucleotide exchange factor 15)
- ASPN (asporin)
- BGN (biglycan)
- C1QTNF5 (C1q and TNF related 5)
- C1QTNF7 (C1q and TNF related 7)
- C1R (complement C1r)
- C1S (complement C1s)
- C7 (complement C7)
- CCL14 (C-C motif chemokine ligand 14)
- CCL21 (C-C motif chemokine ligand 21)
- CCN4 (cellular communication network factor 4)
- CD34 (CD34 molecule)
- CDH5 (cadherin 5)
- CFI (complement factor I)
- CLEC14A (C-type lectin domain containing 14A)
- CLEC3B (C-type lectin domain family 3 member B)
- COL14A1 (collagen type XIV alpha 1 chain)
- COL15A1 (collagen type XV alpha 1 chain)
- COL1A2 (collagen type I alpha 2 chain)
- COL3A1 (collagen type III alpha 1 chain)
- COL6A3 (collagen type VI alpha 3 chain)
- COX4I2 (cytochrome c oxidase subunit 4I2)
- COX7A1 (cytochrome c oxidase subunit 7A1)
- CPXM2 (carboxypeptidase X, M14 family member 2)
- CRYAB (crystallin alpha B)
- CXCL12 (C-X-C motif chemokine ligand 12)
- DCN (decorin)
- DDR2 (discoidin domain receptor tyrosine kinase 2)
- DPT (dermatopontin)
- ECM2 (extracellular matrix protein 2)
- ELN (elastin)
- EMCN (endomucin)
- ERG (ETS transcription factor ERG)
- FAP (fibroblast activation protein alpha)
- FHL5 (four and a half LIM domains 5)
- FIBIN (fin bud initiation factor homolog)
- FMO2 (flavin containing dimethylaniline monoxygenase 2)
- FMOD (fibromodulin)
- GALNT15 (polypeptide N-acetylgalactosaminyltransferase 15)
- GGT5 (gamma-glutamyltransferase 5)
- GHR (growth hormone receptor)
- GJA5 (gap junction protein alpha 5)
- IGFBP5 (insulin like growth factor binding protein 5)
- IL33 (interleukin 33)
- ISLR (immunoglobulin superfamily containing leucine rich repeat)
- ITIH5 (inter-alpha-trypsin inhibitor heavy chain 5)
- LAMA4 (laminin subunit alpha 4)
- LMCD1 (LIM and cysteine rich domains 1)
- LMOD1 (leiomodin 1)
- LUM (lumican)
- LYVE1 (lymphatic vessel endothelial hyaluronan receptor 1)
- MEDAG (mesenteric estrogen dependent adipogenesis)
- MEOX2 (mesenchyme homeobox 2)
- MFAP4 (microfibril associated protein 4)
- MGP (matrix Gla protein)
- MMRN2 (multimerin 2)
- MXRA5 (matrix remodeling associated 5)
- MYH11 (myosin heavy chain 11)
- MYOC (myocilin)
- NFIB (nuclear factor I B)
- NUPR1 (nuclear protein 1, transcriptional regulator)
- OGN (osteoglycin)
- OLFML1 (olfactomedin like 1)
- OMD (osteomodulin)
- PALMD (palmdelphin)
- PDLIM3 (PDZ and LIM domain 3)
- PGR (progesterone receptor)
- PLA2R1 (phospholipase A2 receptor 1)
- PODN (podocan)
- POSTN (periostin)
- PRELP (proline and arginine rich end leucine rich repeat protein)
- PRRX1 (paired related homeobox 1)
- RAMP3 (receptor activity modifying protein 3)
- REM1 (RRAD and GEM like GTPase 1)
- RERG (RAS like estrogen regulated growth inhibitor)
- RHOJ (ras homolog family member J)
- ROBO4 (roundabout guidance receptor 4)
- SCUBE2 (signal peptide, CUB domain and EGF like domain containing 2)
- SELE (selectin E)
- SERPINA3 (serpin family A member 3)
- SMOC2 (SPARC related modular calcium binding 2)
- SOD3 (superoxide dismutase 3)
- SPARCL1 (SPARC like 1)
- SSPN (sarcospan)
- SULF1 (sulfatase 1)
- SYNPO2 (synaptopodin 2)
- TGFB3 (transforming growth factor beta 3)
- TNS2 (tensin 2)
- VCAM1 (vascular cell adhesion molecule 1)
- VWF (von Willebrand factor)
